KNS-62
Homo sapiens, Enrichr library DepMap WG CRISPR Screens Broad CellLines 2019

Set type: genes whose CRISPR knockout reduces the fitness of a cancer cell line
Resource: https://depmap.org/

Genes (299):
CCDC43, H2BC15, DPPA5, NUBPL, NFU1, ELMOD3, NDUFB3, PYURF, RPUSD3, NSUN4, MRPL44, GADD45GIP1, FDX1, H2BC3, NDUFAF1, RAD1, MED27, ATP5MG, ATP5PB, ZZZ3, COX16, COX4I1, LIN52, ZNF133, ISCA1,
RAD50, NDUFAF5, NDUFA9, CLUH, ACOT12, MTRF1L, RAB4A, MRM3, TBP, VPS8, SLC33A1, NDUFA10, RAB10, RHEB, WBP1L, SGPP1, CCNC, DMRTA2, LRRC15, COXFA4, SURF1, AAAS, CEPT1, KIF20A, RMND1,
NAA40, HMBS, NEUROG3, MED31, MRPS18C, COA6, NDUFC2, RAVER1, MTG1, ASF1A, ASS1, PPOX, COA5, NDUFB2, TIMMDC1, OXA1L, COX20, MRPL51, COX6B1, UBE2G2, POLR1G, HNRNPF, PITRM1, CDCA3, HJV,
SNRPB2, ACAD9, CARS2, TGFBRAP1, MRPS17, CSNK1D, STAMBP, NDUFAF6, GTPBP8, TIMM17A, MTRNR2L1, VPS45, TBC1D28, TAF1A, CSDE1, IBA57, TBC1D29P, MRPL23, SCO2, LIN54, DDX39B, COQ5, EFR3A, COX11, COX6A1,
PTCD1, TIGD1, STX4, NDUFS8, CLPX, MRPL11, RBX1, H1-4, NDUFA3, GPR61, MED24, MRPL58, WARS2, ABT1, DDX28, GATAD2A, RPUSD4, C6orf15, SLC4A5, FRG2C, TMEM97, TPM2, E2F1, BRD8, MRPL37,
DHX30, CYB5B, TAF12, PDSS2, OR4N2, FECH, MTIF2, MINDY2, ARHGEF7, NDUFS1, KLF16, KLF5, USE1, MRPL30, MTERF4, TREML2, WDR88, GATC, ZNF24, GATB, SLC25A51, STXBP3, NDUFC1, DDN, LSM10,
POLG, CHP1, REXO2, TULP1, ABCG1, RBFA, DLG5, IGSF3, PTDSS1, CPAP, DMKN, ATP5F1A, ASF1B, DPF2, MCAT, PNISR, COA3, DERL2, MRPL24, TRMT10C, COQ7, PEF1, APC, JUNB, NDUFAF4,
NDUFS3, BTF3, RHOA, ATP5PF, TFAP4, CNTNAP1, NDUFS7, RANBP3, VPS72, MAEA, LARP1, CAMLG, EIF2AK3, CEP152, UBE2C, CEP68, TRAF2, MRPS28, NDUFB7, TWF1, TEFM, GOLGA6L10, OGFOD1, MRPL1, ATP6V0D1,
CTC1, RNH1, ECSIT, DARS2, SLC25A28, TXN2, SCO1, MRPL46, COX10, ABHD17A, EXOC2, SYNPO2L, SSB, FDX2, DPH1, GTF2F1, NOA1, TP63, CCDC51, ZFP36L2, SREBF1, CDC42SE1, ATP2B1, MRPS2, DPH2,
PRAMEF17, PSAT1, PEX1, TFB1M, SPNS1, CCDC144A, MALSU1, SYVN1, TRUB2, HSPA13, NDUFA5, MRM2, KRT17, CHCHD5, GTF2H2, MRPS30, NARS2, H2BC18, VDAC1, MTERF3, WWTR1, ADAT3, UROS, UQCC1, CCDC30,
COX19, SMARCA4, COX18, RNASEH2A, TOMM70, CKS1B, RREB1, UTP6, MRPL22, FOXRED1, ATPAF2, PDE12, ALX3, UQCC2, NISCH, DNAJC13, ATP5PO, NDUFV1, TAPT1, ACSL3, RPL13A, TRIT1, UQCR10, NXT1, CWC25,
RBSN, LTBP3, NDUFAF7, CENPP, GPATCH1, GPR45, NDUFV2, SUCO, SLBP, PRP4K, MED23, ARMC6, LARP4, YPEL1, ZFAND5, PDSS1, FAM219A, GTPBP10, SLIRP, PCSK9, NDUFB9, CPAMD8, TMEM242, SERPINB6
